hepatosplenomegaly
Homo sapiens, Harmonizome dataset GeneRIF Biological Term Annotations

Simultaneous enlargement of the liver and spleen. (Human Phenotype Ontology, HP_0001433)

Set type: biological term
Association: gene-biological term associations from literature-supported statements describing functions of genes
Measurement: association by literature curation

Genes (7):
FAS, TTR, STIM1, TIMP1, SLC29A3, MMP2, TIMP2
